[methionine synthase] reductase (NADPH) activity
Homo sapiens, Gene Ontology annotations

Catalysis of the reaction: [methionine synthase]-cob(II)alamin + NADPH + H+ + S-adenosyl methionine = [methionine synthase]-methylcob(I)alamin + S-adenosylhomocysteine + NADP+.

Identifier: GO:0030586
Synonyms: [methionine synthase]-cobalamin methyltransferase (cob(II)alamin reducing) activity
Parent terms: is a oxidoreductase activity, acting on metal ions, NAD or NADP as acceptor
Aspect: molecular function
Evidence codes: EXP inferred from experiment; IBA biological aspect of ancestor; IDA direct assay; IEA electronic annotation; TAS traceable author statement

Genes annotated directly (1):
- MTRR (5-methyltetrahydrofolate-homocysteine methyltransferase reductase): enables, IDA PMID:11466310; EXP PMID:16769880; TAS PMID:17892308; IDA PMID:9501215; 2 more
